GO term: glycoprotein biosynthetic process
Species: Candidozyma auris
Database: Gene Ontology annotations
Description: The chemical reactions and pathways resulting in the formation of glycoproteins, a protein that contains covalently bound glycose (i.e. monosaccharide) residues; the glycose occurs most commonly as oligosaccharide or fairly small polysaccharide but occasionally as monosaccharide.
Identifier: GO:0009101
Synonyms: glycoprotein anabolism; glycoprotein biosynthesis; glycoprotein formation; glycoprotein synthesis
Parent terms: is a macromolecule biosynthetic process; is a glycoprotein metabolic process; is a carbohydrate derivative biosynthetic process
Child terms with annotated genes: protein N-linked glycosylation (12); N-glycan processing (1); protein O-linked glycosylation (7); cell wall glycoprotein biosynthetic process (3)
Aspect: biological process
Evidence codes: IEA electronic annotation

Genes annotated directly: acts upstream of or within, IEA (22):
- B9J08_001516
- B9J08_000977
- B9J08_002123
- B9J08_004490
- B9J08_001907
- B9J08_004891
- B9J08_002411
- B9J08_004447
- B9J08_004650
- B9J08_000761
- B9J08_001935
- B9J08_000408
- B9J08_003123
- B9J08_003091
- B9J08_001908
- B9J08_002074
- B9J08_001997
- B9J08_003847
- B9J08_001669
- B9J08_003714
- B9J08_001981
- B9J08_000148

Further genes annotated to more specific terms (19):
B9J08_005304 B9J08_000400 CJI97_003767 B9J08_003347 B9J08_000681 B9J08_005484 CJI97_001390 B9J08_002126 B9J08_001793 CJI97_000682 B9J08_000978 B9J08_001216 B9J08_003692 CJI97_001378 B9J08_001925 B9J08_004362 CJI97_002935 B9J08_004221 B9J08_000373
